FasL messenger RNA (FASLG mRNA)
Therapeutic Target Database, literature-reported target

Gene: FASLG
Synonyms: Tumor necrosis factor ligand superfamily member 6 (mRNA); TNFSF6 (mRNA); FasL (mRNA); Fas ligand (mRNA); FAS antigen ligand (mRNA); CD95L (mRNA); CD95-L (mRNA); CD95 ligand (mRNA); CD178 antigen (mRNA); CD178 (mRNA); Apoptosis antigen ligand (mRNA); APTL (mRNA); APT1LG1 (mRNA)
Class: mRNA target
Function: Involved in cytotoxic T-cell-mediated apoptosis, natural killer cell-mediated apoptosis and in T-cell development. Initiates fratricidal/suicidal activation-induced cell death (AICD) in antigen-activated T-cells contributing to the termination of immune responses. TNFRSF6/FAS-mediated apoptosis has also a role in the induction of peripheral tolerance. Binds to TNFRSF6B/DcR3, a decoy receptor that blocks apoptosis. Cytokine that binds to TNFRSF6/FAS, a receptor that transduces the apoptotic signal into cells.

Drugs by highest clinical status
Investigative: ISIS 16179
